multicellular organismal macromolecule metabolic process
Homo sapiens, Harmonizome dataset GO Biological Process Annotations 2015

The chemical reactions and pathways involving macromolecules, large molecules including proteins, nucleic acids and carbohydrates, in multicellular organisms occurring at the tissue, organ, or organismal level. (Gene Ontology, GO_0044259)

Link: http://amigo.geneontology.org/amigo/term/GO:0044259
Set type: biological process

Genes (90):
- ACACA (acetyl-CoA carboxylase alpha)
- ACE (angiotensin I converting enzyme)
- ACE2 (angiotensin converting enzyme 2)
- ADAM10 (ADAM metallopeptidase domain 10)
- ADAM15 (ADAM metallopeptidase domain 15)
- ADAM17 (ADAM metallopeptidase domain 17)
- ADAM9 (ADAM metallopeptidase domain 9)
- ADAMTS14 (ADAM metallopeptidase with thrombospondin type 1 motif 14)
- ADAMTS2 (ADAM metallopeptidase with thrombospondin type 1 motif 2)
- ADAMTS3 (ADAM metallopeptidase with thrombospondin type 1 motif 3)
- AKR1C3 (aldo-keto reductase family 1 member C3)
- ARG1 (arginase 1)
- COL10A1 (collagen type X alpha 1 chain)
- COL11A1 (collagen type XI alpha 1 chain)
- COL11A2 (collagen type XI alpha 2 chain)
- COL12A1 (collagen type XII alpha 1 chain)
- COL13A1 (collagen type XIII alpha 1 chain)
- COL14A1 (collagen type XIV alpha 1 chain)
- COL15A1 (collagen type XV alpha 1 chain)
- COL16A1 (collagen type XVI alpha 1 chain)
- COL17A1 (collagen type XVII alpha 1 chain)
- COL18A1 (collagen type XVIII alpha 1 chain)
- COL19A1 (collagen type XIX alpha 1 chain)
- COL1A1 (collagen type I alpha 1 chain)
- COL1A2 (collagen type I alpha 2 chain)
- COL23A1 (collagen type XXIII alpha 1 chain)
- COL25A1 (collagen type XXV alpha 1 chain)
- COL26A1 (collagen type XXVI alpha 1 chain)
- COL2A1 (collagen type II alpha 1 chain)
- COL3A1 (collagen type III alpha 1 chain)
- COL4A1 (collagen type IV alpha 1 chain)
- COL4A2 (collagen type IV alpha 2 chain)
- COL4A3 (collagen type IV alpha 3 chain)
- COL4A4 (collagen type IV alpha 4 chain)
- COL4A5 (collagen type IV alpha 5 chain)
- COL4A6 (collagen type IV alpha 6 chain)
- COL5A1 (collagen type V alpha 1 chain)
- COL5A2 (collagen type V alpha 2 chain)
- COL5A3 (collagen type V alpha 3 chain)
- COL6A1 (collagen type VI alpha 1 chain)
- COL6A2 (collagen type VI alpha 2 chain)
- COL6A3 (collagen type VI alpha 3 chain)
- COL6A5 (collagen type VI alpha 5 chain)
- COL6A6 (collagen type VI alpha 6 chain)
- COL7A1 (collagen type VII alpha 1 chain)
- COL8A1 (collagen type VIII alpha 1 chain)
- COL8A2 (collagen type VIII alpha 2 chain)
- COL9A1 (collagen type IX alpha 1 chain)
- COL9A2 (collagen type IX alpha 2 chain)
- COL9A3 (collagen type IX alpha 3 chain)
- CTSB (cathepsin B)
- CTSD (cathepsin D)
- CTSK (cathepsin K)
- CTSL (cathepsin L)
- CTSS (cathepsin S)
- ELANE (elastase, neutrophil expressed)
- ENPEP (glutamyl aminopeptidase)
- FURIN (furin, paired basic amino acid cleaving enzyme)
- HIF1A (hypoxia inducible factor 1 subunit alpha)
- ID1 (inhibitor of DNA binding 1)
- KLK6 (kallikrein related peptidase 6)
- MMP1 (matrix metallopeptidase 1)
- MMP10 (matrix metallopeptidase 10)
- MMP11 (matrix metallopeptidase 11)
- MMP12 (matrix metallopeptidase 12)
- MMP13 (matrix metallopeptidase 13)
- MMP14 (matrix metallopeptidase 14)
- MMP15 (matrix metallopeptidase 15)
- MMP16 (matrix metallopeptidase 16)
- MMP19 (matrix metallopeptidase 19)
- MMP2 (matrix metallopeptidase 2)
- MMP20 (matrix metallopeptidase 20)
- MMP26 (matrix metallopeptidase 26)
- MMP27 (matrix metallopeptidase 27)
- MMP3 (matrix metallopeptidase 3)
- MMP7 (matrix metallopeptidase 7)
- MMP8 (matrix metallopeptidase 8)
- MMP9 (matrix metallopeptidase 9)
- MRC2 (mannose receptor C-type 2)
- P2RX7 (purinergic receptor P2X 7)
- P3H1 (prolyl 3-hydroxylase 1)
- P3H2 (prolyl 3-hydroxylase 2)
- PEPD (peptidase D)
- PRSS2 (serine protease 2)
- PRTN3 (proteinase 3)
- SERPINH1 (serpin family H member 1)
- TNS2 (tensin 2)
- TNXB (tenascin XB)
- TRAM2 (translocation associated membrane protein 2)
- TUB (TUB bipartite transcription factor)
